hsa-miR-370
Homo sapiens, Harmonizome dataset TargetScan Predicted Conserved microRNA Targets

microRNA 370. microRNAs (miRNAs) are short (20-24 nt) non-coding RNAs that are involved in post-transcriptional regulation of gene expression in multicellular organisms by affecting both the stability and translation of mRNAs. miRNAs are transcribed by RNA polymerase II as part of capped and polyadenylated primary transcripts (pri-miRNAs) that can be either protein-coding or non-coding. The primary transcript is cleaved by the Drosha ribonuclease III enzyme to produce an approximately 70-nt stem-loop precursor miRNA (pre-miRNA), which is further cleaved by the cytoplasmic Dicer ribonuclease to generate the mature miRNA and antisense miRNA star (miRNA*) products. The mature miRNA is incorporated into a RNA-induced silencing complex (RISC), which recognizes target mRNAs through imperfect base pairing with the miRNA and most commonly results in translational inhibition or destabilization of the target mRNA. The RefSeq represents the predicted microRNA stem-loop. [provided by RefSeq, Sep 2009] (NCBI Entrez Gene Database, 442915)

Link: http://www.targetscan.org/cgi-bin/targetscan/vert_70/targetscan.cgi?mirg=hsa-miR-370
Set type: microRNA
Association: target gene-microRNA associations predicted using conserved miRNA seed sequences
Measurement: association by computational motif search

Genes (380):
SRSF6 ANK3 C3orf62 NKAPL WNT10B SELENOI CYP2U1 FOXO1 KCNJ11 DNAJB1 AFF1 NAPG ZCCHC17 TMEM35B FCGR3A NF1 SMO TADA1 GARRE1 UBE2R2 IVD HMGXB3 BBS12 CCDC136 SLAMF6
FBLN5 ENAH TMEM154 MAML1 PKHD1 TMC8 SLC48A1 KRT80 GOSR1 FLT1 ANGPTL6 CRLF1 BAG4 SPTSSB CIT RFX7 UBXN7 WNT7A PEAR1 TGFBR2 ASIC4 ST6GAL1 SCN5A WDR82 NCAM2
CHD2 SIX1 ARCN1 GLYR1 GPR62 PPP2R5D RAP1GDS1 TM9SF4 ZDHHC5 NCOA5 HHIPL1 FRK IL25 USF3 TMEM40 SERTAD4 FAM219B ODF2 ACBD7 FGF11 ABCG4 CDC42SE1 GABRE BAP1 PDE7A
SLC4A4 CEP44 SIDT2 ANKRD52 STK16 CHST11 ASB10 KAT6A ENOX2 NATD1 CCL21 ILRUN ORC5 MLEC CCDC141 NLGN2 PRDM10 NARS1 HDAC4 POLR1G INO80 RSPO1 JMY SMC1A CDKN1A
BAALC ENG TESMIN OPA3 CLASP2 HSPA12A EHD3 VSTM2L FGF7 GADD45B ZC3H7B DCLRE1B ING3 ZC3HAV1 TRIT1 CDK12 WDTC1 KLF12 NSUN4 RGS3 ATP1A2 ZNF148 CASK DICER1 VDAC2
EML1 ZNF185 SMURF1 TXNDC12 RAVER2 HNRNPUL2 LIN28A SLC6A14 GYPC SMARCD1 PCDH10 FAM76B NFASC LAYN CFLAR ZBTB39 CCNK CNTNAP1 EPHA5 ATXN7L3 TRAIP MKLN1 DMRTB1 ZNF37A CDC42EP4
TMEM266 ZC2HC1C ATRN SLC35F6 KCNE5 ACTR1A KIFC2 HUWE1 ESYT1 ZMYND11 AGBL4 POLR2F GAP43 SCML4 ATP9A BCL2L11 DHX35 POMT2 ASIC1 SEMA6A DNMT3B SH3BP2 KLC2 ATP11A MYCBP
FOXM1 EN2 GABBR2 ILDR2 PCDH19 SVEP1 CHRNA7 DNAH11 ZDHHC23 DSEL FBXL2 HNRNPA3 ACVR2B SLC16A12 PXMP4 SPTY2D1 MARCKS TANGO6 SYNPO2 HNRNPA1 TMEM127 BICDL1 GAB2 STK35 ANAPC7
CD164L2 KCTD21 USP5 RUNX1T1 HTR4 PRRC2B RAB11A TNRC6C BDNF EFNB3 FBRS UBL4B BAZ2A ZBTB42 KCNK10 KCTD20 UCP3 KCNQ5 SOS1 PACS1 KITLG TMEM86A COG5 GSG1L ZMYM6
UPF1 KLHL18 SPRYD3 AP1G2 BACH2 ERF VGLL4 TRAF4 PLCXD3 SLC24A4 DDX3X CCNJ UBTF ZFAND5 EEF2K NAA15 CHTF8 CAVIN1 KY HSF5 FBXO46 KLF3 UBE2L3 MAP2K7 PIGU
C22orf46P ADGRL2 C6orf132 NEK9 PLEKHA6 SAP30BP ACOX1 NCDN RASGRP4 DND1 NOTCH2NLA PIP4K2B DDX3Y TAP2 PSD2 STX1B USP37 NFIA SLC7A1 ANKH SYT14 MRPS25 ZNF219 DES NKAIN1
ZCCHC24 SYNPO MIDEAS SPPL3 ACP7 MOCS1 VANGL1 ARF3 RAPGEF1 SMG9 FAM168B ATXN1L CNGB1 SCN3B SLC35F2 CNIH2 RALY IPPK SCUBE3 AAK1 CFL1 ABR RASGRF1 UNC5C ATP5MF-PTCD1
IKZF4 VAPB PTCD1 TRIM33 KMT2D TAF8 USP47 DUSP3 JOSD1 EFNA1 ZNF704 CLU CHRDL1 FOXP4 CYB5R5 RBBP4 CTIF SMARCA5 CXCR5 ZNF605 RGS7BP CTSS HMGA1 SH3BGRL2 SORT1
ZNF398 SSH2 RAPGEFL1 MED29 ADCY5 PCLO FOSL2 ANGEL1 RBM15B DSTYK IGF2BP1 CBFA2T2 QKI BMF PHF14 PCDH11X PCDH11Y INO80D ST3GAL3 CHST15 HIF1AN ZNF740 PEG3 FOSB DRP2
EEIG1 MTSS1 TET3 DNAJC11 RUNX1 MGLL SOX12 ESS2 NUFIP2 AQP4 GPR12 CYB5B PHF19 GDF11 SRRM4 TNNI1 SHE EIF5 SLC46A1 PPARGC1B AMER1 TMEM184A BSN SYNGR1 NAA40
RFLNB TFDP2 HEMK1 ORAI2 CHST3
